Congenital Mesoblastic Nephroma
Homo sapiens, Harmonizome dataset DisGeNET Gene-Disease Associations

Link: https://www.disgenet.org/browser/0/1/0/C1332965
Set type: disease
Association: gene-disease associations curated from genetic association studies
Measurement: genetic association by data aggregation from genome-wide association and other genetic association studies

Genes (40):
- MDM2 (MDM2 proto-oncogene)
- NGFR (nerve growth factor receptor)
- PAX8 (paired box 8)
- CCND1 (cyclin D1)
- EGFR (epidermal growth factor receptor)
- BRAF (B-Raf proto-oncogene, serine/threonine kinase)
- NTRK3 (neurotrophic receptor tyrosine kinase 3)
- GPC3 (glypican 3)
- NRAS (NRAS proto-oncogene, GTPase)
- KMT2A (lysine methyltransferase 2A)
- MYC (MYC proto-oncogene, bHLH transcription factor)
- PTH (parathyroid hormone)
- TFE3 (transcription factor binding to IGHM enhancer 3)
- CD34 (CD34 molecule)
- RAF1 (Raf-1 proto-oncogene, serine/threonine kinase)
- IGF2 (insulin like growth factor 2)
- KIT (KIT proto-oncogene, receptor tyrosine kinase)
- ABCB1 (ATP binding cassette subfamily B member 1)
- POU5F1 (POU class 5 homeobox 1)
- ACTB (actin beta)
- EWSR1 (EWS RNA binding protein 1)
- EIF3K (eukaryotic translation initiation factor 3 subunit K)
- CALD1 (caldesmon 1)
- SLC12A9 (solute carrier family 12 member 9)
- CD6 (CD6 molecule)
- NAB2 (NGFI-A binding protein 2)
- TP53 (tumor protein p53)
- CDKN1A (cyclin dependent kinase inhibitor 1A)
- PMCH (pro-melanin concentrating hormone)
- FRMD7 (FERM domain containing 7)
- STAT6 (signal transducer and activator of transcription 6)
- TBC1D9 (TBC1 domain family member 9)
- WT1 (WT1 transcription factor)
- CTNNB1 (catenin beta 1)
- MC1R (melanocortin 1 receptor)
- ACTA2 (actin alpha 2, smooth muscle)
- EML4 (EMAP like 4)
- SMARCA1 (SNF2 related chromatin remodeling ATPase 1)
- ETV6 (ETS variant transcription factor 6)
- THBS1 (thrombospondin 1)
